Phenotype: abnormal stomach morphology
Species: Xenopus laevis
Database: Xenbase phenotype annotations
Description: Any unspecified morphological anomaly of the stomach, such as, for example, abnormal shape or colour.
Identifier: XPO:0102479
Synonyms: abnormal morphology of stomach

Genes whose perturbation gives this phenotype (2):
- pitx2.S (paired like homeodomain 2 S homeolog): morpholino injection PMID:28242610; CRISPR PMID:28242610
- pitx2.L (paired like homeodomain 2 L homeolog): morpholino injection PMID:28242610; CRISPR PMID:28242610
